Organism: Arabidopsis thaliana
Source: Gene Ontology annotations
Aspect: biological process
Further genes annotated only to more specific terms: 318
Evidence codes: IEA electronic annotation; IGI genetic interaction; IMP mutant phenotype

Genes annotated directly (23):
- ELP6 (elongator protein 6): acts upstream of or within, IMP PMID:17651372
- Cand2 (Protein of unknown function, transmembrane-40): acts upstream of or within, IMP PMID:22206669
- MYB62 (myb domain protein 62): involved in, IMP PMID:19529828
- AT5G19700 (MATE efflux family protein): involved in, IMP PMID:26160579
- WDL1 (WVD2-like 1): acts upstream of or within, IMP PMID:12586874
- ATL5: acts upstream of or within, IMP PMID:19392710
- OLI2 (S-adenosyl-L-methionine-dependent methyltransferases superfamily protein): acts upstream of or within, IMP PMID:19392710
- NRAMP2 (NRAMP metal ion transporter 2): acts upstream of or within, IGI with NRAMP1 PMID:28913895
- EXO70A3 (exocyst subunit exo70 family protein A3): involved in, IMP
- AT5G52050 (MATE efflux family protein): involved in, IMP PMID:26160579
- TRN2 (Tetraspanin family protein): acts upstream of or within, IMP PMID:10887093
- AT1G22860 (Vacuolar sorting protein 39): involved in, IMP PMID:29463724
- DGR2 (transmembrane protein, putative (Protein of unknown function, DUF642)): acts upstream of or within, IMP PMID:22323769
- AT5G24740 (vacuolar protein sorting-associated protein, putative (DUF1162)): acts upstream of or within, IMP PMID:23444357
- Cand7 (Lung seven transmembrane receptor family protein): acts upstream of or within, IMP PMID:22206669
- AT1G12470 (zinc ion binding protein): involved in, IMP PMID:29463724
- ADS1: involved in, IMP PMID:26160579
- ZF14 (MATE efflux family protein): involved in, IMP PMID:26160579
- RPT2a (regulatory particle AAA-ATPase 2A): acts upstream of or within, IMP PMID:15073153
- PIN4 (Auxin efflux carrier family protein): involved in, IMP
- TNO1 (TGN-related, localized SYP41 interacting protein): involved in, IMP PMID:28399805
- NAKR1 (Heavy metal transport/detoxification superfamily protein): acts upstream of or within, IMP PMID:21193571
- HAG1 (histone acetyltransferase of the GNAT family 1): acts upstream of or within, IMP PMID:17085686 | involved in, IEA

GO term: root morphogenesis
The process in which the anatomical structures of roots are generated and organized. The root is the usually underground part of a seed plant body that originates from the hypocotyl, functions as an organ of absorption, aeration, and food storage or as a means of anchorage and support.
Identifier: GO:0010015
Parent terms: is a plant organ morphogenesis; part of root development
Child terms with annotated genes: root epidermal cell differentiation (158); root meristem specification (6); maintenance of root meristem identity (47); regulation of root meristem growth (44); embryonic root morphogenesis (3); post-embryonic root morphogenesis (80)
